Organism: Homo sapiens
Source: Enrichr library Rummagene transcription factors
Set type: gene sets mined from supplementary tables of open-access papers
Resource: https://rummagene.com/

Genes (17):
- WRAP53 (WD repeat containing antisense to TP53)
- TPP1 (tripeptidyl peptidase 1)
- WAS (WASP actin nucleation promoting factor)
- WRN (WRN RecQ like helicase)
- TERF2IP (TERF2 interacting protein)
- TGS1 (trimethylguanosine synthase 1)
- WT1 (WT1 transcription factor)
- TP53 (tumor protein p53)
- TET2 (tet methylcytosine dioxygenase 2)
- U2AF2 (U2 small nuclear RNA auxiliary factor 2)
- ZRSR2P1 (ZRSR2 pseudogene 1)
- U2AF1 (U2 small nuclear RNA auxiliary factor 1)
- USB1 (U6 snRNA biogenesis phosphodiesterase 1)
- ZRSR2 (zinc finger CCCH-type, RNA binding motif and serine/arginine rich 2)
- THPO (thrombopoietin)
- TINF2 (TERF1 interacting nuclear factor 2)
- ZBTB48 (zinc finger and BTB domain containing 48)

Gene list: PMC9051057-41419 2022 4850 MOESM4 ESM.docx-0-TERF2 TERF2
Study: PMC9051057
